# acute chest syndrome

Organism: Rattus norvegicus
Source: Rat Genome Database disease ontology annotations
Evidence codes: ISO sequence orthology

A lung disease that involves a vasoocclusive crisis of the pulmonary vasculature seen in patients with sickle cell anemia. The crisis is initiated by a lung infection, and the resulting inflammation and loss of oxygen tension leads to sickling of red cells and further vasoocclusion. The disease has symptom fever, has symptom pleuritic chest pain, has symptom tachypnea, has symptom cough, has symptom hypoxemia, has symptom marked leukocytosis, and has symptom diffuse infiltrates on chest radiograph.

Genes annotated directly (7):
- Nos3 (nitric oxide synthase 3): susceptibility, ISO PMID:14687036; ISO PMID:25263931
- Gstm1 (glutathione S-transferase mu 1): susceptibility, ISO PMID:23590899
- Vegfa (vascular endothelial growth factor A): susceptibility, ISO PMID:22925497; ISO PMID:25130874
- Gstt1 (glutathione S-transferase theta 1): susceptibility, ISO PMID:23590899
- Hmox1 (heme oxygenase 1): ISO PMID:22966170
- Hbb-b1 (hemoglobin, beta adult major chain): ISO PMID:23952145
- Cttn (cortactin): severity, ISO PMID:35181549

Identifier: DOID:1584
Synonyms: acute chest syndrome in sickle cell disease; Acute Chest Syndromes
Parent terms: is a sickle cell anemia; is a syndrome; is a lung disease; is a Respiration Disorders
